Relations of Homo sapiens SEH1L in MSigDB transcription factor motif sets, through Pathway Commons

SEH1L has its expression controlled by ESR1; NRF1; SREBF1.